GO term: chromatoid body
Species: Xenopus laevis
Database: Gene Ontology annotations
Description: A ribonucleoprotein complex found in the cytoplasm of male germ cells, composed of exceedingly thin filaments that are consolidated into a compact mass or into dense strands of varying thickness that branch to form an irregular network. Contains mRNAs, miRNAs, and protein components involved in miRNA processing (such as Argonaute proteins and the endonuclease Dicer) and in RNA decay (such as the decapping enzyme DCP1a and GW182).
Identifier: GO:0033391
Parent terms: is a cytoplasmic ribonucleoprotein granule
Aspect: cellular component
Evidence codes: ISS sequence or structural similarity

Genes annotated directly (2):
- ddx25.L (DEAD-box helicase 25 L homeolog): located in, ISS
- tdrd5.L (tudor domain containing 5 L homeolog): located in, ISS
